Organism: Homo sapiens
Source: Harmonizome dataset COMPARTMENTS Curated Protein Localization Evidence Scores
Set type: cellular component
Association: protein-cellular component associations by integrating evidence from manual literature curation
Measurement: association by literature curation

Genes (16):
- PPP2R1A (protein phosphatase 2 scaffold subunit Aalpha)
- PPP2CB (protein phosphatase 2 catalytic subunit beta)
- PPP2R5C (protein phosphatase 2 regulatory subunit B'gamma)
- CYCS (cytochrome c, somatic)
- PPP2R5A (protein phosphatase 2 regulatory subunit B'alpha)
- PPP2R2A (protein phosphatase 2 regulatory subunit Balpha)
- PPP2R3A (protein phosphatase 2 regulatory subunit B''alpha)
- PPP2R2C (protein phosphatase 2 regulatory subunit Bgamma)
- PPP2CA (protein phosphatase 2 catalytic subunit alpha)
- PPP2R2D (protein phosphatase 2 regulatory subunit Bdelta)
- PTPA (protein phosphatase 2 phosphatase activator)
- PPP2R3B (protein phosphatase 2 regulatory subunit B''beta)
- PPP2R5B (protein phosphatase 2 regulatory subunit B'beta)
- PPP2R5E (protein phosphatase 2 regulatory subunit B'epsilon)
- PPP2R5D (protein phosphatase 2 regulatory subunit B'delta)
- PPP2R2B (protein phosphatase 2 regulatory subunit Bbeta)

Gene list: protein phosphatase type 2a complex
A protein complex that has protein serine/threonine phosphatase activity that is polycation-stimulated (PCS), being directly stimulated by protamine, polylysine, or histone H1; it constitutes a subclass of several enzymes activated by different histones and polylysine, and consists of catalytic, scaffolding, and regulatory subunits. The catalytic and scaffolding subunits form the core enzyme, and the holoenzyme also includes the regulatory subunit. (Gene Ontology, GO_0000159)
